ZNF229 (zinc finger protein 229)
Homo sapiens, ChEA3 tissue library, ovary

Content: genes co-expressed with the factor in samples of this tissue

Co-expressed genes (300):
RP11-255H23.5, ZIK1, CTD-3018O17.5, RP11-1365D11.1, ZNF227, ZNF257, CTD-2561J22.3, RPL39P36, ZNF518B, ZNF879, RP11-313J2.1, VN1R85P, SC5D, FRS2, RP11-420K14.2, SPIN1, SLC25A36P1, GPR158, NAA35, RP5-874C20.7, ZNF300, SH3GL3, ZNF816, ZNF726, ZNF887P,
ZNF404, ZNF528, ZNF84, ZNF502, BNIP3P30, RP11-478C6.6, ZNF680P1, CLOCK, DNM1L, ZNF880, BNIP3P24, KCTD9, ABCD3, ZFYVE9, BNIP3P26, ZNF354C, C1QTNF3-AMACR, CTD-2666L21.1, ZNF204P, CTD-2285G11.1, EMBP1, ZFP3, MCM9, RANBP9, ATG2B,
PYURF, ZNF140, ZNF649, CAND1, METTL25, ZNF311, ZNF221, JRKL, ATRN, AL022345.7, TAF1B, RESF1, SLC71A2, MFF, AC006116.27, ZNF664, SF3B1, ZNF271P, MTNAP1, TMEM245, EPB41L4B, KMT5B, CTD-3018O17.6, RP11-235D19.4, ANO5,
BEND6, RNF146, ZNF582, SNX6P1, CEP78, CPSF4L, ZNF146, CTC-352P4.1, RP11-163O19.8, GNG12, AGFG1, APPL1, RP11-440D17.5, KIF13A, MLEC, NRDC, SAP30L, GAPVD1, RP11-420K14.3, AC018892.3, RP11-20I20.1, OSBPL8, VN1R84P, TIGD7, CSDE1,
OR13Z2P, CTC-325H20.7, DNAJC19P5, VN1R107P, BLTP3B, H2BC14, ZKSCAN8, TMEM170B, POLR2B, USP28, ATP5PBP5, USP1, RBBP9, USP47, RP11-23J9.6, RP11-927P21.12, ZNF350, GALNT1, RFC1, SLC7A11, ZNF542P, TNPO3, STMN1P1, TAF9P3, REV1,
RP5-874C20.6, TTC3, ZNF180, USP51, RP11-1021O19.2, ARHGEF12, VRK2, RP4-595K12.2, CGGBP1, RP11-738O11.9, UFL1, NUCKS1, STRBP, M1AP, MBOAT2, ZFP28, RP11-173G21.1, BNIP3P10, ZNF610, KRT9, RNF103, RP4-631H13.6, ZMYM4, FBXO42, MELK,
ERBB2, OR52Q1P, STRN, API5, WDR33, PRIMPOL, BAG5, CCDC68, TSTD2, CTC-559E9.13, AC009237.11, FHIP2A, ZNF626, VN1R87P, OR5F1, TP53BP1, CTNNA1, RP4-814D15.1, HAPSTR1, H1-6, TMEM184C, RP11-403I13.10, LRIF1, ZNF571, RAB6A,
ZNF322, KATNBL1P2, CEP295, SLAIN2, KCNJ13, DCAF12L1, SP3, FAR1, RHOT1, PI4K2B, BTBD18, TSN, RP11-927P21.8, CTBP2P4, C21orf140, ARHGAP42, ZNF572, SCAF8, SYT16, RP11-440G2.2, B3GLCT, EXOC6B, VEZF1, CDK4P1, ARFGEF2,
NCKAP1, HMGB1P16, STAU1, OR2C3, ZNF184, RLF, ZNF680, DOP1A, TRPC6, SASS6, TWSG1, ZNF730, FAM111A, ZSCAN31, TCF24, AC013410.2, AC073063.10, ZFP69, HOOK1, GNAI3, ZFP91, SEPTIN2, ALG6, OR52B5P, RNF212,
ZNF268, DNAJC21, HCFC2, CBX5, CTD-2287O16.3, ZNF808, ZNF606, RSL24D1P6, CLTC, ZNF729, ANO6, SLC71A1, AF196972.3, TMEM135, ZNF451, SET, RP3-399J4.4, AP3S1, OSBPL11, ZNF845, NUDT21, PDE8A, ZNF24, ZNF717, RP11-403I13.9,
ASZ1, CCDC121, GCNT1, MAP3K2, CYP4F25P, TRIP12, RALGPS2, CANX, UBE3D, TAF11, TMPO, SYCP2, CLCP2, GTSF1L, HMGB3P24, INTS2, CAPRIN2, OR6C69P, OR4C14P, MEX3C, LARP1BP1, RP11-166J5.1, NEDD1, RP11-692C23.1, OR7G1,
ADNP, GTF3C3, JAK1, USP17L16P, HNRNPA1P24, GRSF1, RP4-535B20.2, CH507-254M2.5, ZC3H7A, ANKIB1, RP11-648L3.1, MIA, FRYL, DHRS2, ADD1, PRKAR1A, SCYL2, PTPRK, AF121897.4, DYRK2, GINS1, RPS10P18, ABHD13, FZD6, ACTG1
